Organism: Sus scrofa
Source: Gene Ontology annotations
Aspect: biological process
Evidence codes: IBA biological aspect of ancestor; IEA electronic annotation; ISS sequence or structural similarity

Genes annotated directly (3):
- CAPN3 (calpain 3): involved in, ISS
- CPNE1 (copine 1): involved in, IBA; IEA
- TRAF6 (TNF receptor associated factor 6): involved in, IEA; IBA

Genes annotated directly: involved in, IEA (13):
TNIP3, SQSTM1, F2RL1, TIFAB, WNT5A, PLCG2, PIDD1, TNF, HSPB1, TIFA, TNIP2, SPHK2, DAB2IP

Genes annotated directly: involved in, IBA (8):
CLEC7A, OPTN, PPM1A, PPM1B, PPM1N, TRAF1, TRAF4, TRAF5

Further genes annotated to more specific terms (164):
EDAR, IRAK1BP1, INAVA, TNFSF11, NLRC5, LTA, OTUD7B, IKBKE, RNF31, TBK1, TRIM59, TNFRSF11A, S100A12, TLR7, NFAT5, PBLD, CCDC22, NLRP12, IL1A, PELI2, TLR2, IRAK2, EDA, RELA, SHARPIN,
F2R, IKBKG, FASLG, CHRNA7, ERC1, IRAK4, DDRGK1, NKIRAS2, TICAM1, XIAP, RIPK2, PPP2CB, TRIM32, TGFB1, CASP1, TRADD, IL1B, NLRC3, BIRC2, TERF2IP, HTR2B, MAVS, LOC110258578, TLR3, ARRB2,
TRIM62, TLE1, S100B, ADIPOQ, MAP3K7, RHOA, LOC733579, LTB, REL, CD40LG, MAP3K13, RBX1, CARD14, NLRP6, SNIP1, LTBR, DDX21, CAMK2A, CHUK, TNFRSF19, CTH, IKBKB, TNFRSF1A, ROR1, STAT1,
CACTIN, NFKBIL1, TGFBR3, NUP62, ANXA4, TSPAN6, CASP10, RBCK1, LRRC19, PIAS4, PSMA6, IFIT5, NKIRAS1, PINK1, RHOH, PIM2, TICAM2, STING1, FLOT1, S100A4, TMC8, MID2, CUL1, PRL, TIRAP,
JMJD8, TREM2, TRIM40, TRAF2, TANK, IL1RAP, LOC100622590, MALT1, LAMTOR5, RIPK1, INS, MYD88, CARD10, TLR4, IL1R1, LOC102165807, C15orf39, MTDH, CFLAR, NR1D1, TFRC, CD40, UBD, IRAK1, ARRB1,
LURAP1, TAB3, BRD4, GAPDH, LOC110258323, AZI2, RIOK3, TLR8, MAP3K3, CYLD, ESR1, MAPKBP1, TAX1BP1, SLCO3A1, F1SCI4, LURAP1L, USP20, TAB2, NFKBIA, NR1H4, CCL19, USP10, ALPK1, PRMT2, TNFAIP3,
UNC5CL, PARP1, FLOT2, TRIM28, HMOX1, CD74, TRIM25, TLR9, DHX15, TRIM13, CARD11, TNIP1, TRIM39, LOC110255300

GO term: regulation of canonical NF-kappaB signal transduction
Any process that modulates the canonical NF-kappaB signaling cascade.
Identifier: GO:0043122
Synonyms: regulation of I-kappaB kinase/NF-kappaB cascade; regulation of I-kappaB kinase/NF-kappaB signaling
Parent terms: is a regulation of intracellular signal transduction
Regulates: regulates canonical NF-kappaB signal transduction
Child terms with annotated genes: positive regulation of canonical NF-kappaB signal transduction (128); negative regulation of canonical NF-kappaB signal transduction (54)
